tjp2
Homo sapiens, Harmonizome dataset GeneRIF Biological Term Annotations

tight junction protein 2. This gene encodes a zonula occluden that is a member of the membrane-associated guanylate kinase homolog family. The encoded protein functions as a component of the tight junction barrier in epithelial and endothelial cells and is necessary for proper assembly of tight junctions. Mutations in this gene have been identified in patients with hypercholanemia, and genomic duplication of a 270 kb region including this gene causes autosomal dominant deafness-51. Alternatively spliced transcripts encoding multiple isoforms have been observed for this gene. [provided by RefSeq, Nov 2011] (NCBI Entrez Gene Database, 9414)

Set type: biological term
Association: gene-biological term associations from literature-supported statements describing functions of genes
Measurement: association by literature curation

Genes (2):
BAAT, TJP2
